Phenotype: abnormal nasal bridge morphology
Species: Mus musculus
Database: Mouse Genome Informatics, Mammalian Phenotype annotations of single-gene genotypes
Description: any structural anomaly of the saddle-shaped area that includes the nasal root and the lateral aspects of the nose; it lies between the glabella and the inferior boundary of the nasal bone, and extends laterally to the inner canthi
Identifier: MP:0030033
Parent terms: is a abnormal snout morphology; is a abnormal nose morphology
Child terms with annotated genes: broad nasal bridge (5); depressed nasal bridge (3); small nasal bridge (2); prominent nasal bridge (1)

Genes whose perturbation gives this phenotype (1):
- Memo1 (mediator of cell motility 1): Memo1<m1Will>/Memo1<m1Will> PMID:26746790; Memo1<tm1b(EUCOMM)Wtsi>/Memo1<tm1b(EUCOMM)Wtsi> PMID:26746790

Further genes annotated to more specific terms (9):
Alx1 Crebbp Eef1a2 Gnptab Gtf2i Hras Idua Ptpn11 Tbx15
